# arsenate reductase (glutaredoxin) activity

Organism: Arabidopsis thaliana
Source: Gene Ontology annotations
Aspect: molecular function
Evidence codes: EXP inferred from experiment; IEA electronic annotation

Catalysis of the reaction: arsenate + reduced glutaredoxin = arsenite + oxidized glutaredoxin. Glutaredoxin functions as the electron donor for arsenate reduction. The electron flow therefore is ( NADPH -> glutathione reductase (EC:1.6.4.2) -> ) glutathione -> glutaredoxin -> arsenate reductase, i.e. glutathione is reduced by glutathione reductase and glutaredoxin is reduced by glutathione.

Genes annotated directly (2):
- CDC25 (Rhodanese/Cell cycle control phosphatase superfamily protein): enables, EXP PMID:16766666; IEA
- AT2G21045 (Rhodanese/Cell cycle control phosphatase superfamily protein): enables, EXP PMID:25464340; IEA

Identifier: GO:0008794
Parent terms: is a oxidoreductase activity, acting on phosphorus or arsenic in donors, disulfide as acceptor
